Organism: Homo sapiens
Source: Harmonizome dataset COSMIC Cell Line Gene CNV Profiles
Set type: cell line
Association: gene-cell line associations by copy number variation of gene across cell lines
Measurement: copy number variation by microarray

Low copy number (2):
- PTEN (phosphatase and tensin homolog)
- LINC00645 (long independently transcribed non-coding RNA 645)

Set: SK-MEL-31
disease: malignant melanoma (Cell Line Ontology, CLO_0009046)
